Organism: Drosophila melanogaster
Source: Alliance of Genome Resources curated wild-type expression

Genes expressed here (13):
- da (daughterless): (adult stage, immunohistochemistry) PMID:20147375
- Delta (delta): (adult stage, immunohistochemistry) PMID:17303754; (adult stage, in situ reporter) PMID:25367037
- esg (escargot): (adult stage, in situ reporter) PMID:26887495; (adult stage, in situ reporter) PMID:19021776
- H (Hairless): (adult stage, immunohistochemistry) PMID:20147375
- mira (miranda): (adult stage, in situ reporter) PMID:20147375
- msl-2 (male-specific lethal 2): (adult stage, immunohistochemistry) PMID:26887495
- Pvf2 (PDGF- and VEGF-related factor 2): (adult stage, in situ reporter) PMID:22722927
- Pvr (PDGF- and VEGF-receptor related): (adult stage, immunohistochemistry) PMID:22722927
- Sox21a (Sox21a): (day 7 of adulthood, in situ reporter) PMID:27187149; (day 5 of adulthood, immunohistochemistry) PMID:27187149; 4 more
- Stat92E (Signal-transducer and activator of transcription protein at 92E): (adult stage, immunohistochemistry) PMID:20082318
- Sxl (Sex lethal): (adult stage, immunohistochemistry) PMID:26887495
- upd1 (unpaired 1): (adult stage, in situ reporter) PMID:20082318
- zfh2 (Zn finger homeodomain 2): (adult stage, in situ reporter) PMID:31841513

Structure: intestinal stem cell of posterior adult midgut epithelium
Intestinal stem cell of the posterior adult midgut epithelium.
Identifier: FBbt:00110208
Synonyms: posterior midgut ISC
Parent terms: is a intestinal stem cell; part of adult posterior midgut epithelium
